regulation of aggregate size involved in sorocarp development
Dictyostelium discoideum, Gene Ontology annotations

Any process that modulates the size of the aggregate formed during sorocarp formation.

Identifier: GO:0031157
Parent terms: is a regulation of aggregation involved in sorocarp development; is a regulation of biological quality
Child terms with annotated genes: negative regulation of aggregate size involved in sorocarp development (9); positive regulation of aggregate size involved in sorocarp development (3)
Aspect: biological process
Evidence codes: IEA electronic annotation; IGI genetic interaction; IMP mutant phenotype

Genes annotated directly (8):
- cdk5 (CDK family protein kinase): acts upstream of or within, IMP PMID:12074548
- cpnA (copine A): acts upstream of or within, IMP PMID:20525180
- ctnA (component of the counting factor complex): involved in, IMP PMID:10444594
- erkA (ERK subfamily protein kinase): acts upstream of or within, IMP PMID:25451080
- gpaE (G-protein subunit alpha 5): acts upstream of or within, IGI with erkA PMID:25451080
- gpaI (G-protein subunit alpha 9): acts upstream of or within, IMP PMID:12176329
- rab8A (Rab GTPase): acts upstream of or within, IMP PMID:15289548
- rab8B (Rab GTPase): acts upstream of or within, IMP PMID:15289548

Genes annotated directly: involved in, IEA (13):
- DDB_G0268210 (hypothetical protein)
- DDB_G0273465 (hypothetical protein)
- DDB_G0273485 (hypothetical protein)
- DDB_G0273487 (hypothetical protein)
- DDB_G0273491 (hypothetical protein)
- DDB_G0273493 (hypothetical protein)
- DDB_G0273495 (hypothetical protein)
- DDB_G0279709 (hypothetical protein)
- DDB_G0282737 (hypothetical protein)
- DDB_G0282815 (hypothetical protein)
- DDB_G0292966 (hypothetical protein)
- DDB_G0295799 (hypothetical protein)
- smlA (hypothetical protein)

Further genes annotated to more specific terms (11):
amtA, qkgA-1, sglA, ifkA, sslA1, cf50-2, aprA, cf60, cf50-1, alrA, qkgA-2
